Organism: Mus musculus
Source: TFLink, small- and large-scale evidence

Targets (551):
1810024B03Rik, 9430015G10Rik, AA474408, Aaas, Aar2, Abtb2, Acp2, Actb, Adamts1, Adat3, Afmid, Aggf1, Ajuba, Alkbh3, Alyref2, Amd1, Ankrd13c, Antkmt, Anxa1, Ap4b1, Aqr, Arhgap1, Arhgap4, Arid1a, Arl6ip6,
Armc9, Arpc5l, Asb6, Atf1, Atf3, Atg10, Atp13a1, Atp5f1c, B2m, Baiap2, Bccip, Bcl6, Bms1, Bola1, Brd2, Brix1, Btf3l4, Btg1, Btg2, Cage1, Calm1, Calm2, Calm3, Calr, Camk1,
Camk2d, Cbx5, Ccar2, Ccdc25, Ccdc9b, Ccl2, Ccnc, Ccnd2, Ccnt1, Ccnyl1, Cct3, Ccz1, Cd44, Cd68, Cdc42se1, Cdc7, Cdk1, Cdk10, Cdk5rap1, Cdr2, Cebpz, Cenpn, Cenpo, Cfl1, Chmp2a,
Chordc1, Chpf2, Cirsr, Cited2, Clasp1, Clcn6, Clk1, Cmc2, Cnbd2, Cnot10, Cnpy4, Cog8, Col1a1, Col1a2, Coq4, Cox7a2, Csde1, Csf1, Cstf2t, Ctdsp2, Cth, Cutc, Cwc15, Cyb561a3, Dapk3,
Dclre1b, Dcp1a, Dctn4, Ddit3, Ddit4, Ddx18, Ddx56, Dhx33, Dhx38, Dis3l, Dmap1, Dnajb14, Dnajb4, Dnajc24, Dnttip2, Dohh, Dtl, Dusp5, Dusp6, Eaf1, Eapp, Ecd, Eif1, Eif3j1, Eif4a1,
Eif4a2, Elp3, Emc4, Emg1, Ercc3, Etv3, Ewsr1, Exosc10, Exosc4, Fam149b, Fastkd5, Fbxl9, Fbxw11, Fdft1, Flcn, Fn1, Fos, Foxp4, Ftl1, Fzd1, Fzd8, Gadd45b, Gadd45g, Gapdh, Gfm2,
Ghitm, Gin1, Glul, Gm26938, Gm26965, Gm49342, Gm7008, Gpatch3, H1f2, H1f3, H2ac11, H2ac13, H2ac15, H2ac20, H2ac22, H2ac23, H2ac25, H2ac4, H2ac6, H2ac7, H2ac8, H2ax, H2az1, H2bc12, H2bc18,
H2bc21, H2bc3, H2bc4, H2bc7, H2bc9, H3-3a, H3c1, H3c2, H4c1, Hars1, Hars2, Hells, Helq, Herpud1, Hes1, Hilpda, Hist1h2ap, Hmox1, Hnrnpa1, Hnrnpc, Hnrnph1, Hnrnpk, Hnrnpul2, Hoxc6, Hsp90ab1,
Hspa5, Hspa8, Id1, Idh3b, Ier2, Ier3, Ier5, Ifrd1, Ighmbp2, Ints6, Ints6l, Ints7, Irf2bp2, Jmjd1c, Jpt1, Jun, Junb, Kbtbd4, Kctd5, Kdm4a, Kdm4d, Kin, Klf10, Klhdc4, Klhl20,
Kmt2e, Kntc1, Krr1, Lbh, Lfng, Lgals1, Lmna, Lpar6, Lrrc1, Lrsam1, Luc7l, Luc7l3, Mad2l1bp, Maoa, Map2k2, Mapk1, Mat2a, Mbnl2, Mbtps1, Mcm3ap, Med1, Med6, Mettl21a, Mettl6, Mfsd11,
Midn, Mitd1, Mkx, Mmp14, Mplkip, Mpnd, Mpp1, Mpst, Mrpl1, Mrpl12, Mrpl13, Mrpl21, Mrpl3, Mrpl30, Mrpl44, Mrpl52, Mrpl53, Mrps18c, Mtbp, Mthfr, Mttp, Myc, Myg1, Naa10, Naa16,
Nabp1, Ncaph, Ndrg1, Ndufaf1, Ndufaf3, Ndufaf7, Ndufb10, Ndufb7, Ndufs3, Nedd9, Nfe2l2, Nfia, Nfkb1, Nip7, Nop10, Nop56, Npm1, Nr1h3, Nsa2, Nsrp1, Nsun4, Nucleolin, Orc2, Oser1, Osgin1,
Pabpc1, Paxip1, Pcbp1, Pdcd2, Pdcl, Pelo, Pex6, Pggt1b, Pgrmc1, Phb2, Pheta1, Phf14, Phgdh, Pigt, Pik3r3, Pitpnb, Plau, Plec, Plekha4, Plk2, Plpp3, Pls3, Pnp, Poldip3, Polr2a,
Polr2m, Pomp, Ppia, Ppid, Ppih, Ppm1b, Ppm1d, Ppp1r11, Ppp1r15a, Ppp1r8, Ppp4r3a, Pradc1, Prdx1, Prpf40a, Prrc2c, Psmb7, Psmg3, Psph, Ptbp1, Ptgs2, Ptma, Rack1, Rad1, Ramacl, Rbm15,
Rbm34, Rcan3, Rcc1, Rcl1, Rdm1, Retreg3, Rexo4, Rgs3, Rhbdd3, Rhob, Ric8b, Rmi1, Rnd1, Rnd3, Rnf111, Rnf185, Rnpc3, Rpf1, Rpf2, Rpl12, Rpl13a, Rpl22l1, Rpl23a, Rpl29, Rpl3,
Rpl36a, Rpl41, Rpl6, Rpl7, Rpl7l1, Rpl8, Rps14, Rps15, Rps18, Rps19bp1, Rps21, Rps26, Rps29, Rps4x, Rps7, Rrm2b, Rrp15, Rrp36, Rsrc2, Rsrp1, Rtf2, S100a4, S100a6, Scamp4, Scand1,
Schip1, Scrn3, Sdc4, Sdhd, Sec22b, Serpine1, Sertad2, Setd1b, Sf3a2, Sf3a3, Sgk1, Sgsm2, Sh3bp4, Slbp, Slc1a5, Slc25a15, Slc25a29, Slc25a30, Slc25a5, Slc2a1, Slc35h1, Slc38a2, Slc3a2, Slc68a2, Slc75a1,
Slc9a1, Slx4, Smim8, Smtn, Snrnp200, Snrpc, Snrpd1, Snrpe, Snx12, Sox9, Sp3, Spg11, Spindoc, Sri, Srp19, Srpk2, Srsf2, Srsf5, Srsf7, Stam, Strada, Stub1, Stx16, Sugct, Surf1,
Surf2, Suz12, Syvn1, Taco1, Taf12, Taf13, Taf5, Taf6, Taf6l, Tagln2, Tbx3, Tcea1, Tcim, Tdrd3, Tefm, Tex14, Thada, Thap2, Thap7, Thoc6, Timm8b, Tk1, Tmem126a, Tmem138, Tmem179b,
Tmem208, Tmem230, Tmem65, Tmpo, Tmx1, Tnfrsf12a, Tnpo2, Tnrc6c, Tob2, Tor1aip2, Tpm1, Traf7, Trib1, Trim11, Trim17, Trip6, Trp53rka, Trp53rkb, Trub2, Tsacc, Tsc22d1, Tsr1, Tst, Ttc39d, Ttc9c,
Tti2, Tuba1a, Tuba1b, Tubb4b, Txn1, Txndc12, Txnl4b, Txnrd1, U2af2, Uba1, Ubb, Ubc, Ube2d3, Ube2f, Ubn1, Ubox5, Ufsp1, Uqcc4, Uqcrb, Uros, Utp14a, Utp3, Vgll4, Vim, Vps25,
Vps52, Washc2, Wdfy1, Wdr74, Wdr89, Xrn2, Yeats4, Ywhag, Ywhaz, Zbtb24, Zbtb37, Zbtb38, Zbtb6, Zbtb7b, Zc3h10, Zfand3, Zfc3h1, Zfp143, Zfp408, Zfp560, Zfp646, Zfp668, Zfp7, Zfp866, Zfp87,
Zscan26

Transcription factor: Nrdc (nardilysin convertase)
